# Esophageal stenosis

Organism: Homo sapiens
Source: Human Phenotype Ontology gene annotations

An abnormal narrowing of the lumen of the esophagus.

Genes with this phenotype in their diseases (20):
- ACD (ACD shelterin complex subunit and telomerase recruitment factor): Dyskeratosis congenita (ORPHA:1775, frequent); dyskeratosis congenita, autosomal dominant 6 (OMIM:616553)
- COL4A5 (collagen type IV alpha 5 chain): X-linked Alport syndrome-diffuse leiomyomatosis (ORPHA:1018, occasional)
- COL4A6 (collagen type IV alpha 6 chain): X-linked Alport syndrome-diffuse leiomyomatosis (ORPHA:1018, occasional)
- COL7A1 (collagen type VII alpha 1 chain): Autosomal recessive generalized dystrophic epidermolysis bullosa, intermediate form (ORPHA:89842, frequent)
- CTC1 (CST telomere replication complex component 1): Dyskeratosis congenita (ORPHA:1775, frequent)
- DKC1 (dyskerin pseudouridine synthase 1): Dyskeratosis congenita (ORPHA:1775, frequent)
- FERMT1 (FERM domain containing kindlin 1): Kindler syndrome (OMIM:173650, 1/11)
- GMPPA (GDP-mannose pyrophosphorylase A): alacrima, achalasia, and impaired intellectual development syndrome (OMIM:615510, 2/2)
- ITGA6 (integrin subunit alpha 6): epidermolysis bullosa, junctional 6, with pyloric atresia (OMIM:619817, 1/1)
- NHP2 (NHP2 ribonucleoprotein): Dyskeratosis congenita (ORPHA:1775, frequent)
- NOP10 (NOP10 ribonucleoprotein): Dyskeratosis congenita (ORPHA:1775, frequent)
- NPM1 (nucleophosmin 1): Dyskeratosis congenita (ORPHA:1775, frequent)
- PARN (poly(A)-specific ribonuclease): Dyskeratosis congenita (ORPHA:1775, frequent)
- RTEL1 (regulator of telomere elongation helicase 1): Dyskeratosis congenita (ORPHA:1775, frequent); dyskeratosis congenita, autosomal recessive 5 (OMIM:615190, occasional)
- TERC (telomerase RNA component): Dyskeratosis congenita (ORPHA:1775, frequent)
- TERT (telomerase reverse transcriptase): Dyskeratosis congenita (ORPHA:1775, frequent)
- TINF2 (TERF1 interacting nuclear factor 2): Dyskeratosis congenita (ORPHA:1775, frequent)
- TYMS (thymidylate synthetase): Dyskeratosis congenita (ORPHA:1775, frequent)
- USB1 (U6 snRNA biogenesis phosphodiesterase 1): Dyskeratosis congenita (ORPHA:1775, frequent)
- WRAP53 (WD repeat containing antisense to TP53): Dyskeratosis congenita (ORPHA:1775, frequent)

Genes in whose patients this phenotype was looked for and not seen (1):
- PPFIA3 (PPFI scaffold protein A3): PPFIA3-related neurodevelopmental disorder (OMIM:621122, 0/3)

Further genes annotated to more specific terms (12):
LAMC2, GRHL2, DCLRE1B, MALT1, IKZF1, LAMA3, SAMD9, HLA-B, MYH11, STAT3, LAMB3, PGM3

Identifier: HP:0010450
Synonyms: Narrowing of the esophagus; Narrowing of the oesophagus
Parent terms: is a Abnormal esophagus morphology
Child terms with annotated genes: Esophageal stricture (19)
